CYTH4 (Homo sapiens): relations recorded in MSigDB transcription factor motif sets

CYTH4 has its expression controlled by GABPA; GABPB2; MAZ; SP1; SPI1; STAT6.